GO term: actin filament-based process
Species: Rattus norvegicus
Database: Gene Ontology annotations
Description: Any cellular process that depends upon or alters the actin cytoskeleton, that part of the cytoskeleton comprising actin filaments and their associated proteins.
Identifier: GO:0030029
Parent terms: is a cellular process
Child terms with annotated genes: actin cytoskeleton organization (535); actin filament-based movement (89); actin filament severing (15); protein localization involved in acrosome reaction (1)
Aspect: biological process
Further genes annotated only to more specific terms: 589
Evidence codes: IEA electronic annotation; ISO sequence orthology

Genes annotated directly (3):
- Acap2 (ArfGAP with coiled-coil, ankyrin repeat and PH domains 2): acts upstream of or within, ISO
- Elmo1 (engulfment and cell motility 1): acts upstream of or within, ISO
- Sele (selectin E): involved in, ISO

Genes annotated directly: involved in, IEA (4):
- Parvb (parvin, beta)
- Parva (parvin, alpha)
- Myh14 (myosin heavy chain 14)
- Wipf1 (WAS/WASL interacting protein family, member 1)
